# N-acylsphingosine amidohydrolase activity

Organism: Arabidopsis thaliana
Source: Gene Ontology annotations
Aspect: molecular function
Evidence codes: IBA biological aspect of ancestor; IDA direct assay; IEA electronic annotation; ISS sequence or structural similarity

Catalysis of the reaction: an N-acylsphing-4-enine + H2O = a fatty acid + sphing-4-enine.

Genes annotated directly (4):
- AT1G07380 (Neutral/alkaline non-lysosomal ceramidase): enables, IEA; ISS; IBA
- AT2G38010 (Neutral/alkaline non-lysosomal ceramidase): enables, IEA; ISS; IBA
- AT5G46220 (transmembrane protein (DUF616)): enables, IDA PMID:25591940; IEA; IBA
- AT5G58980 (Neutral/alkaline non-lysosomal ceramidase): enables, IEA; ISS; IBA

Identifier: GO:0017040
Parent terms: is a hydrolase activity, acting on carbon-nitrogen (but not peptide) bonds, in linear amides
